# AGN-PC-001QK8

Organism: Homo sapiens
Source: DSigDB
Evidence: Therapeutic Target Database

Inhibitor (7):
- PRKCB (protein kinase C beta)
- PRKCQ (protein kinase C theta)
- PRKCG (protein kinase C gamma)
- PRKCA (protein kinase C alpha)
- PRKCD (protein kinase C delta)
- PRKCZ (protein kinase C zeta)
- PRKCE (protein kinase C epsilon)
